Paqr8
Mus musculus, miEAA, miRTarBase mature

microRNAs (8):
mmu-miR-1264-3p, mmu-miR-15a-5p, mmu-miR-181a-5p, mmu-miR-19b-3p, mmu-miR-297a-5p, mmu-miR-34b-5p, mmu-miR-541-5p, mmu-miR-9-5p
